# African trypanosomiasis

Organism: Homo sapiens
Source: miEAA, KEGG mature

microRNAs (414):
hsa-miR-4309, hsa-miR-122-5p, hsa-miR-4486, hsa-miR-17-5p, hsa-miR-558, hsa-let-7e-5p, hsa-miR-4747-5p, hsa-miR-203a-3p, hsa-miR-548am-3p, hsa-miR-200a-3p, hsa-miR-2467-3p, hsa-miR-877-3p, hsa-miR-150-5p, hsa-miR-6501-5p, hsa-miR-6506-5p, hsa-miR-520a-3p, hsa-miR-1-3p, hsa-miR-3691-3p, hsa-miR-92a-2-5p, hsa-miR-26a-5p, hsa-miR-5581-5p, hsa-miR-653-5p, hsa-miR-6813-3p, hsa-miR-186-3p, hsa-miR-10a-5p,
hsa-miR-3142, hsa-miR-4789-3p, hsa-miR-181d-5p, hsa-miR-214-5p, hsa-miR-4480, hsa-miR-4722-3p, hsa-miR-6844, hsa-miR-373-3p, hsa-miR-190a-3p, hsa-miR-1268a, hsa-miR-9-5p, hsa-miR-3188, hsa-miR-935, hsa-miR-3975, hsa-miR-665, hsa-miR-142-3p, hsa-miR-149-5p, hsa-miR-1247-3p, hsa-miR-371a-3p, hsa-miR-485-3p, hsa-miR-4436b-5p, hsa-miR-17-3p, hsa-miR-4718, hsa-let-7f-5p, hsa-miR-4252,
hsa-miR-409-3p, hsa-miR-4709-3p, hsa-miR-1306-5p, hsa-miR-647, hsa-miR-15a-5p, hsa-miR-3663-3p, hsa-miR-4290, hsa-let-7c-5p, hsa-miR-6828-5p, hsa-miR-1266-3p, hsa-miR-181d-3p, hsa-miR-196b-5p, hsa-miR-107, hsa-miR-215-5p, hsa-miR-4643, hsa-miR-6511b-3p, hsa-miR-744-3p, hsa-miR-500a-5p, hsa-miR-6856-3p, hsa-miR-136-5p, hsa-miR-423-5p, hsa-miR-181c-5p, hsa-miR-4775, hsa-miR-1268b, hsa-miR-125b-5p,
hsa-miR-574-5p, hsa-miR-3678-3p, hsa-miR-4430, hsa-miR-146a-5p, hsa-miR-6778-3p, hsa-miR-193b-3p, hsa-miR-6854-5p, hsa-miR-5589-3p, hsa-miR-3658, hsa-miR-660-3p, hsa-miR-940, hsa-miR-6808-5p, hsa-miR-502-3p, hsa-miR-6748-3p, hsa-miR-6511a-5p, hsa-miR-135a-5p, hsa-miR-3202, hsa-miR-640, hsa-miR-548x-3p, hsa-miR-300, hsa-miR-512-3p, hsa-miR-519d-3p, hsa-miR-501-5p, hsa-miR-302e, hsa-miR-19b-3p,
hsa-miR-5089-5p, hsa-miR-381-3p, hsa-miR-1248, hsa-miR-5196-5p, hsa-miR-98-5p, hsa-miR-26b-5p, hsa-miR-761, hsa-miR-365a-3p, hsa-miR-5690, hsa-miR-181b-5p, hsa-miR-362-3p, hsa-miR-6809-3p, hsa-miR-96-3p, hsa-miR-301a-3p, hsa-miR-520c-3p, hsa-miR-34a-5p, hsa-miR-519d-5p, hsa-miR-5195-5p, hsa-miR-8485, hsa-miR-451a, hsa-miR-504-5p, hsa-miR-122-3p, hsa-miR-181a-5p, hsa-miR-4726-3p, hsa-miR-1915-3p,
hsa-miR-2276-3p, hsa-miR-27a-3p, hsa-miR-3619-5p, hsa-miR-4768-5p, hsa-miR-15b-5p, hsa-miR-3609, hsa-miR-6807-5p, hsa-miR-1224-3p, hsa-miR-4279, hsa-miR-6744-3p, hsa-miR-103b, hsa-miR-3198, hsa-let-7b-5p, hsa-miR-320a-3p, hsa-miR-1305, hsa-miR-431-5p, hsa-miR-7705, hsa-miR-1255b-5p, hsa-miR-501-3p, hsa-miR-6722-5p, hsa-miR-6817-3p, hsa-miR-6086, hsa-miR-146b-5p, hsa-miR-3614-3p, hsa-miR-4294,
hsa-miR-19a-3p, hsa-miR-520d-3p, hsa-miR-301b-3p, hsa-miR-6769b-3p, hsa-miR-4257, hsa-miR-15a-3p, hsa-miR-124-3p, hsa-miR-155-5p, hsa-miR-6821-3p, hsa-miR-5193, hsa-miR-3614-5p, hsa-miR-197-3p, hsa-miR-4768-3p, hsa-miR-6868-3p, hsa-miR-363-3p, hsa-miR-6727-3p, hsa-miR-3652, hsa-miR-16-5p, hsa-miR-488-5p, hsa-miR-6875-3p, hsa-miR-548aj-3p, hsa-miR-302a-3p, hsa-miR-92a-1-5p, hsa-miR-93-5p, hsa-miR-6893-5p,
hsa-miR-125a-3p, hsa-miR-135b-5p, hsa-miR-548aq-3p, hsa-miR-6847-3p, hsa-miR-3065-5p, hsa-miR-5590-3p, hsa-miR-1277-5p, hsa-miR-6888-5p, hsa-miR-6890-3p, hsa-miR-18a-5p, hsa-miR-302f, hsa-miR-767-5p, hsa-miR-4742-3p, hsa-miR-1255a, hsa-miR-466, hsa-miR-4297, hsa-miR-6821-5p, hsa-miR-3135b, hsa-miR-6878-3p, hsa-miR-942-5p, hsa-miR-4672, hsa-miR-6499-3p, hsa-miR-3145-5p, hsa-miR-3612, hsa-miR-5092,
hsa-miR-371b-5p, hsa-miR-4270, hsa-miR-222-3p, hsa-miR-4677-5p, hsa-miR-1289, hsa-miR-548ah-3p, hsa-miR-4505, hsa-miR-297, hsa-miR-3650, hsa-miR-4511, hsa-miR-526b-3p, hsa-miR-2116-5p, hsa-miR-455-3p, hsa-miR-4999-5p, hsa-miR-484, hsa-miR-539-3p, hsa-miR-92b-3p, hsa-miR-590-3p, hsa-miR-4421, hsa-miR-372-3p, hsa-miR-4705, hsa-miR-4757-5p, hsa-miR-485-5p, hsa-miR-129-5p, hsa-miR-30c-5p,
hsa-miR-567, hsa-miR-142-5p, hsa-miR-525-5p, hsa-miR-4652-3p, hsa-miR-503-3p, hsa-miR-187-3p, hsa-miR-346, hsa-miR-6715b-3p, hsa-miR-3686, hsa-miR-7703, hsa-miR-6894-3p, hsa-miR-548ah-5p, hsa-miR-106a-5p, hsa-miR-155-3p, hsa-miR-4796-3p, hsa-miR-153-3p, hsa-miR-6885-3p, hsa-miR-3929, hsa-miR-890, hsa-miR-4284, hsa-miR-192-5p, hsa-miR-194-5p, hsa-miR-106b-5p, hsa-miR-223-3p, hsa-miR-5589-5p,
hsa-miR-6074, hsa-miR-223-5p, hsa-miR-20a-5p, hsa-miR-302d-3p, hsa-miR-922, hsa-miR-511-3p, hsa-miR-130a-5p, hsa-miR-7849-3p, hsa-miR-4455, hsa-miR-2467-5p, hsa-miR-4291, hsa-miR-377-5p, hsa-miR-6511a-3p, hsa-miR-302c-3p, hsa-miR-32-5p, hsa-miR-6881-3p, hsa-miR-31-5p, hsa-miR-6842-3p, hsa-miR-924, hsa-miR-218-5p, hsa-miR-5699-3p, hsa-miR-4743-3p, hsa-miR-4723-3p, hsa-miR-4423-5p, hsa-miR-6833-3p,
hsa-miR-211-3p, hsa-miR-21-5p, hsa-miR-425-5p, hsa-miR-1537-5p, hsa-miR-4740-3p, hsa-miR-3180-5p, hsa-let-7a-5p, hsa-miR-6869-5p, hsa-miR-375-3p, hsa-miR-887-3p, hsa-miR-4722-5p, hsa-miR-22-5p, hsa-miR-4762-5p, hsa-miR-296-3p, hsa-miR-3179, hsa-miR-212-5p, hsa-miR-126-3p, hsa-miR-5011-5p, hsa-miR-367-3p, hsa-miR-7977, hsa-miR-125a-5p, hsa-miR-130b-5p, hsa-miR-650, hsa-miR-619-5p, hsa-miR-6514-3p,
hsa-miR-3665, hsa-miR-130a-3p, hsa-miR-505-3p, hsa-miR-25-3p, hsa-miR-4649-3p, hsa-miR-410-3p, hsa-miR-1976, hsa-miR-4529-5p, hsa-miR-5694, hsa-miR-6780a-3p, hsa-miR-302b-3p, hsa-miR-4433a-3p, hsa-miR-874-3p, hsa-miR-143-3p, hsa-miR-3666, hsa-miR-520h, hsa-miR-1827, hsa-miR-23b-3p, hsa-miR-4495, hsa-miR-548b-3p, hsa-miR-4668-3p, hsa-miR-130b-3p, hsa-miR-630, hsa-miR-412-3p, hsa-miR-483-3p,
hsa-miR-4441, hsa-miR-128-3p, hsa-miR-219b-3p, hsa-miR-24-3p, hsa-miR-1304-3p, hsa-miR-520b-3p, hsa-miR-603, hsa-miR-504-3p, hsa-miR-4262, hsa-miR-6777-3p, hsa-miR-4731-5p, hsa-miR-3613-3p, hsa-miR-6764-5p, hsa-miR-1245b-5p, hsa-miR-1910-3p, hsa-miR-324-3p, hsa-miR-214-3p, hsa-miR-520e-3p, hsa-miR-6811-3p, hsa-miR-6747-3p, hsa-miR-7160-5p, hsa-miR-520a-5p, hsa-miR-6754-5p, hsa-miR-657, hsa-miR-4659a-3p,
hsa-miR-204-5p, hsa-miR-133b, hsa-miR-3127-5p, hsa-miR-184, hsa-miR-615-3p, hsa-miR-1256, hsa-miR-335-5p, hsa-miR-3183, hsa-miR-1273h-3p, hsa-miR-520g-3p, hsa-miR-6734-3p, hsa-miR-454-3p, hsa-miR-6845-3p, hsa-miR-33a-5p, hsa-miR-5579-3p, hsa-miR-6884-5p, hsa-miR-141-5p, hsa-miR-329-3p, hsa-miR-548j-3p, hsa-miR-3667-3p, hsa-miR-20b-5p, hsa-miR-6516-5p, hsa-miR-29b-3p, hsa-miR-5196-3p, hsa-miR-93-3p,
hsa-miR-3157-3p, hsa-miR-4635, hsa-miR-3941, hsa-miR-4274, hsa-miR-1247-5p, hsa-miR-23c, hsa-miR-452-5p, hsa-miR-4659b-3p, hsa-miR-221-3p, hsa-miR-4778-3p, hsa-miR-21-3p, hsa-miR-3186-3p, hsa-miR-585-3p, hsa-miR-7110-3p, hsa-miR-384, hsa-miR-3685, hsa-miR-5787, hsa-miR-205-3p, hsa-miR-4763-5p, hsa-miR-4683, hsa-miR-6867-5p, hsa-miR-4295, hsa-miR-548ae-3p, hsa-miR-3130-3p, hsa-miR-506-5p,
hsa-miR-23a-3p, hsa-miR-6873-3p, hsa-miR-627-3p, hsa-miR-6790-3p, hsa-miR-4478, hsa-miR-6741-3p, hsa-miR-92a-3p, hsa-miR-3158-5p, hsa-miR-4325, hsa-miR-4753-3p, hsa-miR-186-5p, hsa-miR-367-5p, hsa-miR-6840-3p, hsa-miR-1261
